# enalapril pharmacodynamics pathway

Organism: Rattus norvegicus
Source: Rat Genome Database Pathway Ontology annotations
Evidence codes: ISO sequence orthology

The pathway of enalapril-target interaction and of the biochemical or physiological responses to drug. The drug is an ACE inhibitor used for the treatment of hypertension and also for other cardiovascular and kidney diseases. Genetic variations can cause differences in the response of the organism to the drug.

Genes annotated directly: ISO from SMPDB (4):
- Agtr1a (angiotensin II receptor, type 1a)
- Ren (renin)
- Agt (angiotensinogen)
- Ace (angiotensin I converting enzyme)

Identifier: PW:0001709
Parent terms: is a ACE inhibitor pharmacodynamics pathway; is a enalapril drug pathway
